# MP_ABNORMAL_SKIN_ADNEXA_PHYSIOLOGY

Organism: Mus musculus
Source: MSigDB 2026.2.Mm, Mammalian Phenotype Ontology

any functional anomaly of the tissue or structures associated with or embedded in the skin such as hair and hair follicles, sweat glands, sebaceous glands and claws or nails

Members (160):
Acer1, Afap1, Agap2, Areg, Arhgap31, Atp7b, Awat1, Awat2, B4galt1, Barx2, Bdnf, Bhlha15, Bmal1, Brca1, Bsx, Btn1a1, Cav1, Ccnd1, Ccne1, Cebpb, Cebpd, Cers4, Chuk, Cidea, Clock,
Csf1, Csn1s1, Csn3, Ctnnb1, Ctsd, Ctsl, Cuzd1, Ddr1, Dgat1, Dsg3, Dsg4, Eda, Edar, Egfr, Elf5, Elovl3, Erbb3, Esr2, F13a1, F2, Fa2h, Far2, Farp2, Fga, Fgf10,
Fgf5, Foxa1, Foxb1, Fras1, G0s2, Gal, Gata3, Gfra1, Gfra2, Ghrhr, Gja1, Gk5, Gpat4, Gsdma3, Gt(ROSA)26Sor, Gusb, Hoxc13, Hoxc6, Hr, Hsd3b6, Id2, Igfbp7, Inhbb, Itga2b, Itpr2,
Itpr3, Kalrn, Krt10, Krt17, Krt76, Ksr1, Lao1, Lepr, Lif, Lmna, Lpo, Lrig1, Lyst, Lztr1, Maged1, Mc5r, Med1, Mfge8, Mir193b, Mir31, Mpzl3, Mrtfa, Msx2, Mta2, Myo5a,
Mysm1, Neat1, Neurl1a, Nf1, Nme1, Nom1, Nos2, Nsun2, Ntf5, Ntrk1, Oas2, Oxt, Oxtr, Pfkl, Pgr, Pkp3, Plg, Plgrkt, Plin2, Plxnd1, Prlr, Ptprf, Pxmp2, Pygo2, Rassf9,
Rb1, Rgn, Robo1, Rxfp1, Scd1, Sgk3, Sirt1, Skil, Slc30a2, Slc30a4, Slc6a3, Sod1, Sprn, Stat5a, Stat5b, Stat6, Tbk1, Thrsp, Timp3, Tmem79, Tnfrsf11a, Tnfsf11, Trp53, Trpc4ap, Trpv1,
Vdr, Vgf, Vkorc1, Xdh, Xiap, Zdhhc13, Zdhhc21, Zfp157, Zfp36l2, Zmpste24

Exact source: MP:0010680
